# fenthion CTD 00005965

Organism: Homo sapiens
Source: Enrichr library DSigDB
Set type: genes related to a drug: targets, kinase assay hits, perturbation signatures and literature links
Resource: http://tanlab.ucdenver.edu/DSigDB/DSigDBv1.0/

Genes (18):
JUN NR4A1 FOS ESRRG CYP3A7 AR TNFAIP3 ESR1 ACHE MYC SOCS3 PPP1R15A BCHE GADD45A AHR FMO1 CYP3A5 CYP3A4
